mesodermal cell differentiation (GO:0048333)
Danio rerio, FishEnrichr library GO Biological Process 2018

Set type: genes annotated to a Gene Ontology biological process

Genes (13):
- etsrp (ETS1-related protein)
- erg (ETS transcription factor ERG)
- rock2a (rho-associated, coiled-coil containing protein kinase 2a)
- lclat1 (lysocardiolipin acyltransferase 1)
- enpp2 (ectonucleotide pyrophosphatase/phosphodiesterase 2)
- aggf1 (angiogenic factor with G-patch and FHA domains 1)
- wnt8a (wingless-type MMTV integration site family, member 8a)
- msgn1 (mesogenin 1)
- lpar1 (lysophosphatidic acid receptor 1)
- bmp2b (bone morphogenetic protein 2b)
- snrkb (SNF related kinase b)
- etv5a (ETS variant transcription factor 5a)
- tal1 (T-cell acute lymphocytic leukemia 1)
